Organism: Mus musculus
Source: Enrichr library MGI Mammalian Phenotype Level 4 2024
Set type: genes associated with a phenotype
Resource: http://www.informatics.jax.org/

Genes (25):
Abcb6, Add2, Ampd3, Ank1, Aqp9, Bnip3l, Bpgm, Eif2ak1, G6pdx, Gpi1, Hbb, Nfe2l2, Nmnat3, Picalm, Prkag1, Rhag, RHCE, Slc12a4, Slc29a1, Spta1, Sptb, Steap3, Tpi1, Trpc2, Unc93b1

Gene list: Abnormal Erythrocyte Physiology MP:0003656
